GO term: slit diaphragm
Species: Homo sapiens
Database: Gene Ontology annotations
Description: A specialized cell-cell junction found between the interdigitating foot processes of the glomerular epithelium (the podocytes) in the vertebrate kidney, which is adapted for facilitating glomerular filtration.
Identifier: GO:0036057
Parent terms: is a filtration diaphragm
Aspect: cellular component
Evidence codes: IDA direct assay; IEA electronic annotation; ISS sequence or structural similarity

Genes annotated directly (4):
- CD2AP (CD2 associated protein): is active in, IEA
- TRPC6 (transient receptor potential cation channel subfamily C member 6): located in, IEA
- KIRREL2 (kirre like nephrin family adhesion molecule 2): located in, IEA
- NPHS2 (NPHS2 stomatin family member, podocin): colocalizes with, IDA PMID:11786407; IEA

Genes annotated directly: located in, ISS (4):
- PODXL (podocalyxin like)
- IQGAP1 (IQ motif containing GTPase activating protein 1)
- MAGI2 (membrane associated guanylate kinase, WW and PDZ domain containing 2)
- NPHS1 (NPHS1 adhesion molecule, nephrin)
